Organism: Homo sapiens
Source: DSigDB
Evidence: text mining of abstracts

Genes named with it (60):
- LDHA (lactate dehydrogenase A): PMID 20169778, 20634262, 21081703, 21356207, 21899552, 20026743
- TP53 (tumor protein p53): PMID 21893155, 22289634, 22289634, 21223980, 21223980, 23899557
- LRRK2 (leucine rich repeat kinase 2): PMID 23055790, 22536024, 24158912, 24407237, 22483311
- EPHB2 (EPH receptor B2): PMID 23916614, 22898350, 19900598, 22560595, 23579275, 22659498
- ROS1 (ROS proto-oncogene 1, receptor tyrosine kinase): PMID 21238542, 22301167, 22510598, 22160863, 22387164, 22985602
- ROCK1 (Rho associated coiled-coil containing protein kinase 1): PMID 23670202, 23130145, 24948271, 20360439, 23738008
- ACHE (acetylcholinesterase (Yt blood group)): PMID 23868340, 23676090, 24831121, 21715067, 22521218, 23092410
- POLD4 (DNA polymerase delta 4, accessory subunit): PMID 19777565, 23977201, 24214023, 24226522, 19900598, 22659498
- CDT1 (chromatin licensing and DNA replication factor 1): PMID 24747077, 24747077, 23198691, 20645919, 20645919, 20645919
- PPARG (peroxisome proliferator activated receptor gamma): PMID 19693701, 20064719, 22928487, 21875114, 24374061, 20162567
- CYCS (cytochrome c, somatic): PMID 23189969, 22936601, 21799745, 21484267, 22942730, 22464971
- GJA1 (gap junction protein alpha 1): PMID 23456878, 23456878, 23783886, 23783886, 20824494, 20824494
- TRAPPC9 (trafficking protein particle complex subunit 9): PMID 22807129, 22807129, 22807129, 23899557, 22616995, 20107899
- CASP3 (caspase 3): PMID 23189969, 23098804, 22846965, 21799745, 22985856, 24315037
- SLC25A20 (solute carrier family 25 member 20): PMID 23770533, 19889626, 22863937, 20374433, 24108391, 24122005
- MPO (myeloperoxidase): PMID 21704008, 23593274, 23056359, 23650208, 20655985, 24273204
- RHO (rhodopsin): PMID 21388687, 24473093, 21742033, 23593279, 20628600, 24150756
- STAT3 (signal transducer and activator of transcription 3): PMID 20224768, 19781773, 22932892, 22847181, 23251750, 21403387
- ABCA1 (ATP binding cassette subfamily A member 1): PMID 20418776, 20418776, 23916614, 22366220, 20056314, 19900598
- PARK7 (Parkinsonism associated deglycase): PMID 20940149, 23065353, 21907265, 21907265, 21455296, 22898350
- SLC26A1 (solute carrier family 26 member 1): PMID 24552419, 22268123, 22268123, 23874855, 21505151, 22086148
- VEGFA (vascular endothelial growth factor A): PMID 23922721, 23788766, 20811676, 22745725, 22483311
- WDTC1 (WD and tetratricopeptide repeats 1): PMID 21033441, 22037189, 23957165, 20443048, 23077897, 22192354
- DECR1 (2,4-dienoyl-CoA reductase 1): PMID 23722112, 24374334, 23148249, 21295135, 23241345, 20041858
- AATF (apoptosis antagonizing transcription factor): PMID 23868340, 23676090, 21715067, 20656495, 20656495, 20575555
- IL6 (interleukin 6): PMID 22261544, 22330755, 20701773, 24830863, 22932892, 22932892
- SOD1 (superoxide dismutase 1): PMID 24167416, 21484267, 22447502, 22579008, 24141050, 23619395
- ATP8A2 (ATPase phospholipid transporting 8A2): PMID 22697124, 21268709, 20209153, 22510598, 21033441, 22930474
- SPARC (secreted protein acidic and cysteine rich): PMID 21723922, 22385295, 24122005, 24508187, 23508964, 24341912
- CYBB (cytochrome b-245 beta chain): PMID 23050834, 23349115, 22549734, 22685265, 24053613, 24053613
- HMOX1 (heme oxygenase 1): PMID 21219333, 24451142, 24451142, 22864061, 20875851, 20875851
- NDUFA5 (NADH:ubiquinone oxidoreductase subunit A5): PMID 21893155, 22158713, 22387164, 22387164, 22484275, 20300811
- HSD17B6 (hydroxysteroid 17-beta dehydrogenase 6): PMID 22158713, 23722112, 23874855, 20074573, 20117074, 20628600
- REEP5 (receptor accessory protein 5): PMID 21699019, 22945465, 22387155, 20226830, 20688078
- SETD2 (SET domain containing 2, histone lysine methyltransferase): PMID 20637638, 23916614, 20546814, 21875114, 24858344, 24188932
- AGT (angiotensinogen): PMID 23788763, 23774475, 20231142, 20444986, 24191234, 24053613
- CASP9 (caspase 9): PMID 22974977, 21216964, 20018182, 25089873, 20811676, 24830863
- TNF (tumor necrosis factor): PMID 23939409, 20041858, 20026743, 23645222, 22685265
- GPX1 (glutathione peroxidase 1): PMID 21748272, 23148249, 25069193, 24175569, 21884756, 24205431
- BCL2 (BCL2 apoptosis regulator): PMID 21664962, 22985856, 24228605, 23769741, 21723922, 21807080
- EDN1 (endothelin 1): PMID 22928487, 20231142, 20444986, 20444986, 21575165, 21575165
- PALS2 (protein associated with LIN7 2, MAGUK p55 family member): PMID 24351065, 23238634, 22265821, 23121049, 20854799, 23319378
- PLAU (plasminogen activator, urokinase): PMID 23703371, 23073839, 23238634, 24418467, 24418467, 21061154
- BDNF-AS (BDNF antisense RNA): PMID 24780767, 21061154, 22560595, 22288477, 22288477, 20854799
- ISYNA1 (inositol-3-phosphate synthase 1): PMID 24315037, 22928487, 22252868, 23159314, 23353925, 23353925
- JAK2 (Janus kinase 2): PMID 20224768, 22932892, 20875851, 23251750, 21403387
- DHFR (dihydrofolate reductase): PMID 24135141, 22192354, 22549734, 21059655, 22064362
- ALOX5 (arachidonate 5-lipoxygenase): PMID 21488210, 21488210, 24858057, 24858057, 24998649, 24998649
- IDE (insulin degrading enzyme): PMID 21472727, 22659498, 21159641, 21159641, 22683349
- SLC6A3 (solute carrier family 6 member 3): PMID 22342763, 24749734, 19681169, 23710172, 24381808, 22659498
- MRPL23 (mitochondrial ribosomal protein L23): PMID 21067569, 21419806, 20596942, 21085094, 20098733, 18639366
- HSPA4 (heat shock protein family A (Hsp70) member 4): PMID 20705047, 22447502, 22710069, 23900672, 24296154
- SLC7A1 (solute carrier family 7 member 1): PMID 23227042, 23639798, 22378894, 21445095, 24780191, 24175569
- PRRT2 (proline rich transmembrane protein 2): PMID 22414808, 21792922, 23900672, 22087877, 20536682, 24053613
- PINK1 (PTEN induced kinase 1): PMID 20940149, 24967965, 22536024, 22319455, 24374061, 24158912
- XDH (xanthine dehydrogenase): PMID 25069193, 21570952, 22141451, 21597236, 20727219
- INS (insulin): PMID 21401303, 20022987, 19781600, 21505151, 23643711, 22210314
- MEOX2 (mesenchyme homeobox 2): PMID 21295135, 20722506, 22549734, 22685265, 24053613
- MAPK3 (mitogen-activated protein kinase 3): PMID 24641423, 24226522, 20056314, 20231142, 23579275, 22264378
- GCH1 (GTP cyclohydrolase 1): PMID 21212524, 20169778, 23098804, 21798348, 22521663, 21277943

Compound: rotenone
